Organism: Homo sapiens
Source: Harmonizome dataset Pathway Commons Protein-Protein Interactions
Set type: interacting protein
Association: protein-protein associations from low-throughput or high-throughput protein-protein interaction data
Measurement: association by data aggregation

Genes (1102):
RPA1, SSRP1, XRCC6, PGAM5, RPS5, POLR1E, UBN1, GAPDH, KCTD17, HSD17B10, IGF2BP1, ANXA1, HNRNPK, LSM2, CDC20, KHSRP, KRT9, ACTG2, TRMT6, PUF60, XRCC5, TARBP2, SLX9, PRKDC, CCNA2,
PCMT1, SSBP1, FBL, PCID2, KRT4, PDHB, PATL1, PEG10, NSUN4, CCDC59, UBB, HLF, ALKBH7, PRKCA, EIF2S1, SEMG2, ATXN2L, CUL3, SIK2, CCT7, LUC7L2, MOGS, PSMB4, BMS1, WDR18,
TMED2, PKN1, GNB4, NPEPPS, SLC25A3, ADAR, PSMA2, ECPAS, RPS2, PSMC4, METTL16, RPS28, SRP14, G3BP1, VCP, ARFGEF2, TSLIG3A, LRRC59, EIF4G3, H2BC9, LSM7, HNRNPA2B1, MYH1, FUS, MYO1C,
H3-3A, ENO1, PRDX6, EMD, RBM39, SFPQ, ACTN1, PIP, RPS26, PKP3, SENP3, RUVBL1, ETFB, PARP1, DNM2, DDX47, SREK1, SF3B4, HNRNPAB, ATP2A2, TMED10, AGO2, TLN1, PRKAA2, PSIP1,
RAN, MRPS35, SMARCA5, HNRNPH1, MRPS9, GNB1, PCCB, PES1, LAS1L, ALB, RPL19, SRPRB, STK3, CAMK1D, GAR1, EP400, SERPINH1, CAPRIN1, SIRT7, SF3B3, MRM1, DDX27, ZCCHC3, HSPH1, H2BC15,
XRN2, EIF3L, MED1, LSM1, RAC1, MRPL16, ABCE1, ALYREF, SNRPC, PIM1, EHHADH, RPS19, RNMT, CGN, DDX50, VARS1, KIF2A, NCOA3, S100A9, G3BP2, TAX1BP3, EIF4A3, POTEF, TFB2M, AURKB,
PSMD3, RPS7, DDX17, RPS6KA6, SNRPA, PPP1R7, H3C2, RPL7A, GARS1, GRWD1, MSI2, PSMC6, ERI1, RPS15, BMP2K, NSUN2, FTSJ3, RPL36, SEC31B, LUZP2, DBN1, YWHAB, SPTAN1, SF3B5, AIMP2,
RBM42, LLPH, MRPL22, PCGF1, FBXO22, RSL1D1, GAK, AZI2, TANK, ARF6, MRPS27, ARF1, ZC3H18, MAPK14, HDGF, H2BC7, EPS15L1, LUC7L3, CSE1L, RPS4X, YBX2, MRE11, NOP56, CPSF6, RTRAF,
KRT6B, KRT7, NOP2, UTP3, RPL22, BCLAF1, GNB2, APP, GTF3C3, DOK6, KRT15, RPS6KA3, RPL30, PTCD3, EZR, PABPC4, SHROOM3, RPL10A, DDX3X, CHAMP1, ATP5F1A, ASAH1, TTC21B, MYH4, RCC2,
DYNC1I2, SQSTM1, SF3B1, PRKAB1, RPS27, ATP5F1B, RPL18, H2BC5, H2AC12, CWC15, TPR, HSP90B1, MYH7, ZNF346, DGKZ, HDAC1, MAPT, GCC2, RPS12, EDC4, DSG1, CLTC, RPL23, NUP153, COPG2,
RPL10, NONO, DAP3, RAVER1, RNF20, NAA38, GTF2I, DDX6, ROCK2, ACOX1, H1-2, RPL7, CNTRL, FGFBP1, LIN28A, ADCY5, H1-3, GLYR1, VMAC, KIF5B, SMC1A, CIRBP, GRB7, RPL13, IFRD1,
UPF1, MDN1, PSMD2, RNASEH1, MRPS28, NFIL3, SURF4, RPL4, HNRNPDL, CANX, ESR2, MYH14, CKB, NOC3L, PPAN, NOP10, RPLP0, RPL24, MYL6, BRI3BP, LARP4B, KPNB1, UPF3B, RPL13AP3, EIF5B,
MYH9, MRPS31, PAICS, RIMS2, RPS16, LIG3, CDKN2AIP, RAB5C, RPL28, EIF3A, RPS6, RPS24, PRPF6, RPLP0P6, IGF2BP3, IRS4, RPS20, CHD4, RAB10, SON, PICALM, DDX23, SPOUT1, PSMD11, HNRNPCL1,
DHX30, MRPS23, POLR3A, MORF4L2, PSMD4, SNRNP70, BRIX1, NRIP1, DECR1, H2BC17, LARP1, LIMA1, RPS21, TBL2, HSPA1B, MPG, HDAC2, CPT1A, GANAB, TCP1, PPRC1, LYZ, SNRPD2, SLC25A1, FUBP3,
PKM, EXOSC10, POP1, GOLGA3, HSP90AB1, LSM6, DYNC1H1, EP300, RPS15A, PTPN23, LSM14B, COPZ1, TNK2, EEF1A2, HSPD1, EXOSC4, ATAD3C, PSMA6, INTS15, KRT18, PRKAG1, RPS13, NAP1L1, PWP1, SRSF7,
H2BC18, STK10, NOP53, ACACA, SRSF3, MYH7B, LAMB1, NEBL, MYH13, CSDE1, CSNK2B, TOP2B, RNF2, ALDH3A2, ESR1, EXOSC2, HNRNPM, EIF2S3, H2BC14, KIF20B, MVP, SRP9, ZNF638, LTV1, DOCK7,
SNRPD3, RPL27, CYFIP2, EIF3H, PTK2B, EEF1G, TUBB3, ZFR, SUPT16H, SRSF5, EIF2A, KRT78, SPTBN1, IQGAP1, MSH6, IDS, SIK3, NACA, SRP72, PSMC1, RPS4Y1, FARS2, ILF3, FLNB, FXR2,
OGA, DCD, EIF3B, NBN, RPN2, RPS6KA1, COPB2, ARG1, HACD3, CCDC86, IKBKE, MPHOSPH10, DHX58, SRSF1, RBM14, NPM1, MARK3, TUBA1A, DKC1, EIF6, FLII, UBC, WDR36, EXOSC6, MAP3K11,
FER, EIF3C, SNRNP200, PIK3CA, RPL32, RTCB, CDC42, RPSA, TBK1, H2AC14, TRIM56, TNK1, PDIA4, SRRM1, FARSA, GSK3A, CPSF7, RBBP4, PTDSS1, PCGF5, PFKL, NOLC1, USP39, ARPC4, TCOF1,
PRKAG2, HSPA1L, SRPK3, TFPI, KRT14, AP2B1, IQCH, UBR3, SRSF4, S100A8, SUB1, KHDRBS1, RFC5, RPL35, SNU13, FLG2, RBM3, DDX1, HSPA8, IPO5, TUBB, KRT77, BAIAP2L1, AP2A1, EIF2B4,
DNAJC13, RUVBL2, RPS25, NKRF, TFG, DLAT, HK1, TARDBP, RPS29, LYAR, TFRC, INTS1, RPL8, RALY, RPL26L1, GYS1, H1-0, ABCC5, TUBA1C, PHF5A, ULK3, CALR, PIK3R2, SRSF2, TMED9,
TNIK, NBPF8, RANGAP1, PRPF19, NCBP1, EPB41L5, HNRNPA1L2, TAB1, DNAH2, H2BC21, NQO2, H2BC13, ACLY, HNRNPH3, RPL14, CSTF2, IPO7, RPS19BP1, MFAP2, SF3B2, ACTB, SEPSECS, RANBP2, MAP3K14, HSPA4,
PURB, EXOSC1, FUBP1, YWHAE, MDC1, NUMA1, IGF2BP2, RPL38, LUC7L, NEFH, FARSB, SPTBN2, PPIA, EEF1A1, ATP1A1, RPS11, HDAC6, ACSM2B, PLEC, ARF5, RPUSD2, ARF4, PWP2, MRPL11, POLDIP3,
KARS1, KRT5, YWHAZ, LGSN, TOLLIP, RPL23A, RPL37, LACTB, PECR, BCAP31, TRIP12, YTHDF2, IL25, RPL36A, GTPBP1, CELF1, PRKCD, SRRM2, STK4, POLR2E, WNK4, EIF3I, LLGL2, DYNC2H1, AURKA,
EPPK1, FIP1L1, MYO1B, RPL34, TBKBP1, PSMA7, RPS17, NISCH, VIM, HNRNPA3, SLC25A11, NUCLEOLIN, PRDX1, CKAP4, SRSF11, SAFB, RPS10, RAMAC, KRT8, SYNE1, KRR1, BYSL, MYO6, PCCA, KRT80,
MRPS6, TOP1, RPL13A, ZNF717, DDX54, DDX5, RPL31, CDC5L, RPS3A, PIK3CB, RPL5, ATP5PO, CAT, MYO5A, SGPL1, DUS3L, PSMB1, KRT13, CASC3, H2BC26, CAND1, IARS1, PDPK1, YWHAG, U2AF1,
RPS3, TUBB4B, SERBP1, PCBP2, TUT4, SNRPB, GEMIN5, PURA, NUP155, RFC4, AIMP1, TFAM, CHTOP, SPAG9, C8orf33, NXF1, JUP, ZC3HAV1, H3C15, MCCC2, PAXIP1, PRP4K, CAD, TAF15, LDHA,
RPL18A, HMGN5, RBMX, MARS1, GPRC5A, GNL2, PRPF31, DDOST, SSB, NOP9, RFC1, RPL37A, H2AC20, RPL26, MCCC1, DYNLL1, PSMC2, MIDEAS, CAVIN1, ATP6V0D1, LARP4, PSMD12, MRPS22, EWSR1, PLS3,
STAU2, SMC3, MATR3, MLEC, RPS23, ZNF622, PRMT1, UBAP2L, TSR1, H2AC7, COPE, H2AC19, PPP1CC, BMI1, DDX20, MYO1D, FAU, HNRNPA0, KIF5A, EEF1E1, MKI67, GRSF1, RACK1, ACTR3, PHB1,
DRG1, APOB, MAP4, SPRTN, RPL12, DHX9, ACTA2, EIF4G1, THRAP3, CCT4, HSD17B4, DNAJC9, ACTR2, MYLK2, GTPBP4, DAZAP1, SYNCRIP, KIF1C, MLLT1, STRBP, ZNHIT3, RPL3, ZFP91, RPL35A, GRPEL1,
PLRG1, SHOC2, PELP1, INA, PUM3, MELK, H3-4, PRPF40A, MED17, MRPS2, HDLBP, XPO1, UTP14A, CPNE3, MOV10, GSK3B, RAB8A, HSPA9, H1-4, ATP5F1C, MTDH, SLIRP, SURF6, RPS6KA4, SCYL2,
GTF3C4, RPL17, SRSF6, LDHB, ACSL3, YBX3, TSLIG3C, HNRNPR, SFXN1, ESCO2, ITIH4, PTBP1, TP53BP1, ANP32A, H2BC12L, NCOR1, PDCD11, AP2M1, TIA1, KPNA2, TAB3, RPL29, QARS, WDR6, EIF3G,
PRPF8, PCBP1, SSR1, PIK3R3, TUBB4A, CAMK2D, IDH3A, HNRNPD, TUBA1B, H2AC4, CHLSN, ARSB, TSLIG2, HSPB1, PSMA4, EFTUD2, RPS8, EPRS1, RPS18, SPR, RRP12, DYNC1LI1, MRPS12, DSP, MRPS15,
ZC3H15, MARK4, IMP3, NOP58, INTS13, PSMD1, ISG20L2, GTPBP10, FASN, RPL11, HEXIM1, ACTC1, RRAGA, HNRNPUL1, DIMT1, SRSF10, EEF1B2, RRBP1, COPB1, PSMC3, DDX39B, RFC2, MRPS17, RPS27L, KANK2,
PIK3R1, ABCF1, CCT3, DEK, H2BC3, SRP68, SLC25A4, LIN28B, SMC4, CHMP2A, MAPK8, RPLP1, DSC1, MPO, PPL, KRT17, LARS1, H2AC6, NUAK1, EEF2, PRKCSH, PYGL, THOC2, CCDC137, MED30,
RBMXL2, CCT2, VPS41, C19orf53, PIGK, MAP1B, CCDC124, RBM34, TGM3, OAT, KRT10, ZNF787, H1-5, CNBP, GEMIN4, CSTF3, MYBBP1A, TRIM28, COIL, WDR5, RPL27A, DHCR7, INTS10, DDX28, HNRNPLL,
U2AF2, SF3A2, TPM3, PCGF2, PCGF3, UNC45A, PRKACA, H1-10, HNRNPU, KRT16, HNRNPL, GSN, IVNS1ABP, CCDC180, DDX56, RRP15, GCN1, SMN2, RRP1B, RPL21, POLR3C, TSLIG3B, RPS14, MRTO4, FAM120A,
PRKAA1, AIFM1, TMPO, SF1, GNL3, CCT6A, SF3A1, EIF2S2, RBM10, CBX8, PCGF6, MED4, HSPA5, SRPK1, RPN1, TMEM214, H2BC12, COPA, FLNA, UPF2, CELF2, ELAVL1, PLA2G7, CUL1, RRP1,
EXOSC3, EIF3E, EEF1A1P5, YBX1, YWHAQ, PABPN1, RPL6, GOLGA2, KRT2, STK31, DDX3Y, UBA52, GOLGB1, DDX21, DDB1, RASA1, AHNAK, DLST, MARK2, SCFD1, EBNA1BP2, CAMK2G, HNRNPF, TRIM24, AP3D1,
CSTF1, CMAS, UBE2D3, POLR1A, DYNC1I1, LSM3, MCM3, PABPC1, CAMKK2, AP3S1, TUBA4A, POTEE, NUDT21, PTBP3, DHX15, SRPK2, H4C6, ALDH18A1, YTHDC2, C1QBP, DYNC1LI2, CPSF1, SNRPA1, H2AC13, SPP1,
FMR1, UBR1, PRKAB2, KTN1, PKN2, KRT6A, USP10, HNRNPH2, SPATS2L, POM121, LAMB2, SEC61A1, GTF3C5, ILF2, LGALS3BP, SETD2, ESRP2, DNAJB11, HSP90AA1, POLR1C, H2AJ, DDR1, AAK1, HMGB1, EIF2AK2,
DARS1, GTF3C2, SLC25A5, ERH, TIAL1, HRNR, EXOSC5, CALCOCO2, STRAP, PPP1CA, ASPH, LRPPRC, CDK3, HNRNPC, SNRPD1, CDIPT, TF, INTS14, KRI1, NSF, CENPV, RPL36AL, ATAD3A, ZSWIM9, KRT1,
NAT10, TOMM70, CSNK2A1, TRMT2A, TNPO1, DDX18, MCM7, YBEY, EIF3D, CAPZB, ANXA2, EIF4A1, PHB2, RPS9, PABPC5, RTCA, EEF1D, RBM28, RPA2, ARL1, ABCD3, AKAP8, RARS1, NOP16, FZR1,
H2BC1, HNRNPA1, ZNF512B, PHC2, PRKRA, RING1, ACTN4, CDK1, SLC25A6, POLRMT, PSMD13, DHX36, KIF2B, H2AC25, BCAS2, KRT19, DICER1, BAZ1A, SART1, RBBP7, RPL15, SYK, UBTF, TOP2A, PSMC5,
ATP9A, H2BC11

Gene list: STAU1
staufen double-stranded RNA binding protein 1. Staufen is a member of the family of double-stranded RNA (dsRNA)-binding proteins involved in the transport and/or localization of mRNAs to different subcellular compartments and/or organelles. These proteins are characterized by the presence of multiple dsRNA-binding domains which are required to bind RNAs having double-stranded secondary structures. The human homologue of staufen encoded by STAU, in addition contains a microtubule- binding domain similar to that of microtubule-associated protein 1B, and binds tubulin. The STAU gene product has been shown to be present in the cytoplasm in association with the rough endoplasmic reticulum (RER), implicating this protein in the transport of mRNA via the microtubule network to the RER, the site of translation. Five transcript variants resulting from alternative splicing of STAU gene and encoding three isoforms have been described. Three of these variants encode the same isoform, however, differ in their 5'UTR. [provided by RefSeq, Jul 2008] (NCBI Entrez Gene Database, 6780)
Link: http://www.ncbi.nlm.nih.gov/gene/6780
